# mod(mdg4) (modifier of mdg4)

Organism: Drosophila melanogaster
Source: TFLink, small- and large-scale evidence

Targets (2873):
CG42788, Meltrin, unc, Pvf3, CG11983, CG6329, gig, SLO2, CG11052, PCNA2, CG11885, gdl, RpL41, squ, hfp, CG43102, Lrch, CG42535, Top2, CG32440, toc, CG17786, cu, CG5569, NKCC,
Polr2I, CG32249, CG10565, rhea-RA, CG11854, Aats-lys-RC, CanB, RpL23, ced-6, Diedel, Etf-QO, pxb, Pi3K59F, AGO1, nrv1, tei, yem, CG30156, yrt, CLIP-190, Aprt, IntS9, scny, Uba1, Oatp58Dc,
CG6230, CG3309, gudu, Pcf11-RA, SpdS, out, Shrm, Nadk1b, Cisd2, Ak3, Rtnl1, CG32512, Tre1, Agpat1, sick, sip1, Wnt5, Ncc69, CG15073, CG13928, CG42554, CG13045, Pgant2, nAcRbeta-21C-RB, CG18747,
Fer1HCH-RB, CG11050, COX5B, CG31729, Brca2, CG6299, CG33932, CG12211, Myc, GstT4, blw, CG14502, Idh, CG1812, btz, CG14696, l(3)psg2, CG32695, Atet, Pk34A, Fkbp59, CG13293, Rala, neb, wac,
FANCI, PTP-ER, DhpD, ReepA, p130CAS-RA, noc, Dhc36C, CG14710, wuho, CG14450, CG13707, caps, CG13671, Vps50, Dpit47, Tango9, CG11076, Nup50, Vha44, LanA, Cdc2rk, ems, Ahcy, Pez, aKap4,
CG31516, CG17778, apt, CG32264, Rsbp15, CG8675, Hsc70-4, CG11608, CG7530, CstF64, CHES-1-like, CG13560, CG17375-RA, puc, Ssl1, hpo, Cdk4, SNRPG, CG5767, CG30089, ITP, ND-B17, Adgf-A2, Ace, CG11828,
SLC5A11, CG8526, spri, p130CAS, CG33515-RA, CG9737, pre-mod(mdg4)-I, DIP-epsilon, sev, bel, Mgat2, CG31381, Drsl6, spz6, CG13689, fs(1)h, Nrt, mtgo, CPT2, scra, ph-d-RB, CG7049, RpLP2, Mekk1, Rpp20,
Idh-RC, Spn28Db, Syx1A, kibra, CG46320, l(1)G0320, CheB42c, Wwox, CG14483, CG7791, mim, CG33111, mthl10, CG34299, Hmr, mthl9, CG13066, eIF2beta, Dcps, CG14755-RA, HisRS, Chro, CG13893, Pdp, CG30091,
Ocrl, l(3)82Fd-RM, MCU, CG7744, apt-RB, Cortactin, Diap1, bon, pon, Non1, form3-RA, 18w-RA, CG15742, Eo, CG5886, Hydr1, CG9030, CG7656, VhaAC39-2, tna-RB, CG8569, Alh-RI, Dref, CG12236, Spase22-23,
dve, CG42832, Dlg5, Gef26-RC, Targ3, Fit1, CG12290, Prp8, CG31821, Jon74E, Hexo2, ct, Oatp30B, Ccdc85, sip2-RC, CG33626, for, Svil, EMC8-9, NUCB1, brn, CG33465, Grasp65, Kdm2, CG3939,
Bet3, Men-b, nxf4, CG13560-RA, Pabp2, CG10853, CG14322, hang, Ntf-2r, p24-1, l(2)34Fd, Rubicon, klu, rols, HLH4C, Sema1a, pyd-RJ, CG15186, twz, Usp16-45, CG15347, Taldo, Tpi, rg, Thor,
CG13339-RA, BcDNA.GH08789, Gr5a, cpa, CG14326, CG34033, comm3, CG31974, Pus7, lin-28, klg, Adk3, CG2865, alphaKap4, Cpsf5, SmydA-8, CG1416, CG9344, TepIV-RA, Mtpalpha, Ten-a, IFT52, toc-RF, p47, CG42833,
RhoGAP71E, Mettl3, mRpL30, CG5726, 14, hay, Pitslre, CG9175, crm, CG18135-RA, B4, Fer2LCH, kirre-RA, CG6293, Aldh-RA, CG30020, asp, CG13334, dia, CaBP1, pre-mod(mdg4)-P, Ubi-p63E, Pus1, CG3748, CG11454,
P5cr-2, Mnr, cac, fax, CG7900, mtTFB1, CG11825, Naa20B, ed-RA, Hml, Cdk8, Pura, Pino, Mvl, rdgBbeta, park, CG32221, CG8366, Ada2a, vir, CG33635-RA, Sf3b5, CT19744, mRpL1, CG8468,
Smg6, comm2, Rlip, E5, lz, GlnRS, RpS7, Lcp2, Lnpk, CG10959, tara, vas, Oli, CG3040, CG14990, CG34408, Tk, lap, Act42A, Dsp1, Dyb, Rdh1, CG15246, l(3)82Fd-RG, CG13748,
Piezo, Cyp6a22, CG11044, CenG1A, CG7906, Fic, Bcat, Timp, PGRP-LF, Opa1, CG33275-RC, Sqor, l(2)k10201, homer-RB, CG33047, RhoU, Hex-A, Gug, CG1648, CG12009, ken, Sema1b, Gale, Pde6, CG15739,
Arc2, CG8173, elB, CG42833-RA, CG6497, CG15404-RA, Raf, bnl, lama, CG33260-RB, Lasp, MTF-1, CG4278, HtrA2, Scsalpha1, Jheh2, Root, nrm, ppk12, Su(var)3-3, Pph13, CG6333, CG32700, RpS11, tmod-RA,
CG17327, Rrp5, CG13312-RA, Or88a, CG8405, CG10185, aus, koko-RF, Galphaq, Sbds, myo, Trim9, Syngr, Ranbp21, dco, CG30271-RD, sns, CG6788, Adck1, kay, CG7878, asf1, CG14359-RA, Nepl8, frj,
nod, GstZ1, ci, cuff, pr, Tsp39D, CG5447, CG5715, serp, r2d2, tay, MAGE, CG7720, pst-RE, SppL, EndoB, CG14852-RA, Fbl6, CG42741, tgo, Fili-RC, CG32813-RE, agt, Arc1, sip2,
CG8927, CG15824, CG11686, Dhpr, Galphai, yata, IP3K1-RA, Vha14-1, CG14629, frtz, mRpL18, CG17544, CG12402, AQP, PEK, PAN2, CG4036, CG31388-RA, Atxn7, CG43295, CG8249, CG31287-RA, btz-RB, CG4957, CG42492-RC,
mRpL22, CG46311, RecQ5-RB, CG2964, Zip89B, CG15347-RB, solo, CG32549-RA, CG12676-RA, sea, CG14609, shtd, His3, CheA56a, Dus4, polybromo-RA, Vps4, CTCF, sgg, Atpalpha, Mmp1-RD, Ih-RH, RalGPS, His3.3B, Osi17,
SKIP, tacc, comm, chif, l(3)82Fd-RN, CG13445-RA, Mbs-RA, CG32301, pros, Sirup, wgn, Mocs1, CG18747-RB, Abp1, CG5674, CG31211, Taf4, CG32521-RA, par-1, Snp, CG8661, CG14929-RA, CG3726, Psa-RA, CG7523,
mys, spg, mRpL32, Fur1, a, plum, CG7627, Sesn, Use1, CG12991, CG10254, Ugt36A1, CG8765, Cpr62Ba-RB, dmGlut, CG15536, TfIIEalpha, Rab32, CG3663, GLS, GXIVsPLA2, Ufd1, Xrp1, CG6429, hlk,
eIF4G2, spi, ey, CG5986, gol, eIF4EHP, unc-5, CG12520, CG10098, CG32573, Aldh, FER, tok, l(2)k04810, Eip63E, Hsp68, Mp, Hil, CG1998, CG33171-RE, BicD, CG13484, Fkbp39, RacGAP84C, Jupiter,
Fhos, CG7881, cpo, Acbp1, CG5340, CG30387-RG, CG11859-RA, CG3918, CG30022, Arms, Mgstl, Cpr, U2A, Taz, kug, TTLL12, CG31612, slim, CG9018, bi, CG11456, CG6310, 18w, CG6470, MFS10,
sns-RA, Treh, Rchy1, Pfas, twe, Osi10a, Pgant3, CG15528, Acyp, Cad87A, CG13605, CAP, Rtf1, CG13912, Syn2, CG8818, drn, CG4476, Galphao, Pisd, tkv, CG16700, bark, CG11815, Imp,
sr, CG8839, Chchd2, CG32158-RE, raptor, ics, Eaf6, ASPP, gish, hemo, l(1)G0469, pum, CG31140, Dys, Ir60e, Atg16, retm, nolo, sesB, CG10512, CG13170, nudE, CG33232-RA, wrd, CG33721,
Socs16D, Debcl, HmgZ, pyd, ImpL2, snRNP-U1-C, Tep4, CG34054, Drgx, CG43083-RA, RabGGTa, CG17002, tant, Pgant1, JIL-1, pigs, Pdk1, Tmhs, nemy, Opbp, CG11963-RB, HP1D3csd, sdt, CG31038, side-III,
bam, Asator, AOX1, CG13531, Eno, Sgs3, Sap30, Pomp, CG10962, Chd64, Ten-m, NijB, Nhe3, CG4042, CG2493, CG10738-RA, CG1677, moi, CG12605, scramb1, mld, Pax-RF, BcDNA.GH05095, LpR2, Oda,
RyR, Spp, Polr1H, jim, Top1, Ank2-RH, CG5001, CG10011, dikar, CG6424, stx, Rcd5, CG6294, CG18249, TyrR, Spn42Da, Tsen34, Anp, drl, Wnk, Osi2, CG14196, skpB-RA, wun, cact,
CG12395, CG42340, Ogdh, CG43737, dally, CG30001, dpr2, PAN3, CG14947, CG8939, CG17746, rdx, CG2059, Prestin-RA, CG32107, UQCR-Q, CG32717-RA, CG34347, CG6301, Np, Ids, eIF4H1, pre-mod(mdg4)-K, rgr, CG12851,
Ehbp1, CG32194, Camta, msi-RB, Nulp1, Tspo, Pgant4, aos, CG6685, E(Pc), hyd, babo, CG7458, AgmNAT, Rab26, CG15822, Srg3, CG6465, smp-30, fwd, CG16711, smid, CG10764, Sema2b, CG15456-RA,
CG11771, CG5135, Zw, CG12849, ush, fas, Csp, CG4970, CG10177, CrebB, Pez-RA, wb-RB, Frq1, CG6928, mura-RC, Drp1, CG15025, Grp170, bbg-RC, disco, stai-RB, HmgD, Duba, CG15715, fipi,
CG11608-RA, CG7745, CG7985, CG10137, tbrd-3, Mhcl, Gyg, ed, CG30377, mRpL9, milt, RpS28b, Wdr62, Hgsnat, Pp2B-14D, sta, CG15754-RA, Tpst, EMC2A, Septin4, CG14160, CG9609, Cln7, l(3)82Fd-RJ, Kcmf1,
HSPC300, Rbp2-RB, kirre, CG30122-RB, CG34279, SERCA, CG17370-RC, Slik, Cpr49Ab-RA, CG1632, CG7772, PRL-1, prg, G9a, CG14372-RB, Pngl, dpr14, Hmt-1, sp3, Rift, Reg-5, Tgi, L, CG10863, blot-RC,
CG15120, CG10383, CG6428, smal, wcy, CG14406-RA, CG14903, emc, ubl, mfr, gem, CG14235-RA, CG34005-RB, GstE12, Tig, CG7707, THADA, Atg9, GstT3, CG4313, Snoo-RD, Nedd4, Pits, BI-1, CG3548,
Rac2, CG4281, alph, CG12121, Mps1, ssp3, CG34033-RA, Pgk, mt:CoI, kappaTry, CG15930, Spn43Aa, GCS2alpha, gammaSnap1, Sgt, CG5346, sd, wit, CG17224, shot, kraken, CG31626, RpS5a, CG5004, MnM,
nAChRalpha7, tacc-RA, Iswi, CG33542-RA, CG15465, BEAF-32, RpL7, Prestin, galectin, trx, inaE, Src64B, c12.1, CG11790, jigr1, eEF1alpha1, Nup214, CG7889, CG42536-RA, dmt, gfA-RA, CG11714, CG17734-RB, CG15096, pippin,
CG7509, CG45100, Magi, bs, CG11523, CG13784, CG14990-RA, CG15658-RA, Kif3C, Vha68-2, stai, qin, CG18135-RD, Mst84Dd, CG30015, PIP5K59B-RF, zip, LysB, CG32264-RF, CG2790, B-H2, Ak6, simj, CG13896, TrxT,
cnn, lncRNA:CR32368, rho-6, BcDNA.GH02439, sif, form3, JhI-26, RhoGEF2, Pcf11, CG34457, Ih-RF, Hsp110, CG5989, Daxx, Ddr, Mcm7, whd, eag, Tsp42Ee, CG3626, ergic53, mRpL16, NimC3, Myo31DF, CG1809,
kek5, CG30271, Lkb1, Lim1, lace, CG6845, CG14893, CG4991, E(bx), SelG, dpr8, Act5C, CG15456, CG11658, Hacd2, DmsR-1-RA, PIP5K59B, fal, CG11149, mol, Ogg1, kmr, Doa, Ulp1, dbeta3GnT,
CG32313, nub, Hn, prage, enc, Clic, betaCOP, mdu, Gdh, CG34054-RA, htl, BG:DS00941.11, nwk-RA, dre4, Rab39, su(r), TMS1-RA, vg, olf413, Pvr-RF, CG10366, CG34370, CG5043, tko, CG43316,
CanB2, Sur-8, tej, mod(mdg4), CG14309, CG5455, CG18135, SkpB, vimar, CG11986, CG17816, CG3164, ras, CG45080, CG14995, CG34244, AkhR, l(2)37Cd, Optix, Abl, pre-mod(mdg4)-H, CG33170, Moe, RpL37-1, PIG-H,
chrb, Lsd-2, Cap-G, Dad, ALiX, CG17754, dnt, RpL30, CG3520, COX7AL2, Prp16, Tm1, Sxl, Amph, CG14982, Atox1, east-RB, CG30103, B-H1, tow, CG13800-RA, Rab14, CG12541, Mtmr6, Nup153,
CG14406, emp, Plekhm1, mRpS6, rump, RfC38, bsf, Vha100-4, gpp, Adgf-A, IRSp53, Zip99C, JMJD7, Edg84A, CG5877, btn-RA, CG6277, Cyp4e2, CG2736, CG32813, CG43324, RanBPM, mRpL13, l(1)G0196, CrebA,
pre-mod(mdg4)-G, CG4612, Alp6, PNUTS, XRCC1, Galk, cora, ovo, Adar, EMC2B, Tis11, ACXD, Ccdc56, Semp1, AstA, CG33272, CG8785, Rbfox1, usp, Mbs, CG5087, CG16903, del, CG42284, ZC3H3,
TTLL15, CG15742-RC, Bacc, Rrp4-RA, CG9399, Actn3, CG9988, Panx, DUBAI, PH4alphaEFB, CG10433, eyg, Snx27, rtv, CG1927, cic, CG30289, gus, KP78a, CG7824, Dyrk2, Ptp99A, bchs, Npc2b, CG17667-RB,
Hr4, CG31279, Dap160, fas-RA, CG5541, kek4, Gyc89A, Nup154, CG32264-RB, CG2310, Polr3B, CG6479, Mkp3, CG32473, ArgRS-m, Khc-73, Larp4B, CG32365, baz, Indy, CG12986, Atg6, CG11333, nrv2, Arl5,
Tdrd3, ptc, pre-mod(mdg4)-T, CG4949, CG9706, CG12974, Ggamma30A, Pi4KIIIalpha, Ubqn, ttk, Stoml2, Gp150, Pcd, CG31522, CG2082, cbt, CG33977-RA, CG12075, ana, CG15537, CG13917, Ankle2, CG14853, sky, IP3K1,
Ip6k, Gycbeta100B, Vml, nej, sut3, DCTN3-p24, CG2747, cv-c, LRP1, Gyc76C, smg, Ugt316A1, tlk-RC, r-l, CG33558-RA, PP2A-B'-RK, CG16833-RB, Orcokinin, BcDNA.GH03108, CG32017, CG7460, Hr3, ATPsynbeta, CG8810, EDTP,
LysS, CG14253, CG15279, grn, cona, CG1492, TfIIA-L, mRpL53, CG11095, CG8185, ng4, Nup58, Smyd4-4, CG9798, CG33170-RA, CG5281, Glut4EF, SCaMC, pre-mod(mdg4)-L, shv, PpV, CG11138-RC, Fmr1, pug, tsh,
CSN6, CG32647, sty, CG11473-RA, CG14635, HDAC4, CG31798, DJ-1alpha, eff, CG12391, Nuak, CG13339, CG31287, atos, KP78b, CG42394, Drep-2-RC, Septin1, NFAT, Vps39, Oseg5, CG11109, Ote, CG15443, capu,
flfl, Rm62, CG15086, CG9143, Polr2D, CG34007, CG34001, Jhbp4, PolI, CG17838-RE, croc, mRpL33, Unc-76, CG14676, Prtl99C, CG3085, pyx, CG4630, blot-RB, mthl5, CG9269, dbo, CG14646, TfIIA-S, CG4627,
H2.0, Gbeta76C, mld-RA, Tapdelta, Cpr49Ab, Pka-R2, Asap, wapl, CG13810, RecQ5, CG9945, Cip4-RB, CG32767-RB, side-V, RpS21, bdg, RhoGEF2-RD, koi-RA, Lrrk, srp, Tgs1, CG6023, CG14762-RA, RapGAP1, Mau2,
CG4565, Cln3, Usp1, Mob2, Eaf, CG5973, CG11872-RA, Ptp10D, BORCS6, CG11961, BcDNA.GH04637, CG3902, CHES-1-like-RB, Nadk1a, tud, fbp, nuf, otk2, CG3223, Exd2, Mtp, CG34002-RA, Paris, Cyp6a20, ro,
CG15771, SsRbeta, Rpn13, Oatp30B-RC, CG30466-RA, CG31041, spir, CG7408, mirr, Nup93-1, Plp, Egfrap, beat-IIIc, RpS17, CG12730, east, CG31224, Lectin-galC1, CG9328, CG42674, grp, Scamp, hec, Ant2, vari-RB,
Task6, brv3, fng, unc-119, CG42709, Dp1, CG6195, CG12128-RA, CG13970-RA, rut, CG13445, Gadd45, Npc2c, CG10513, Set2, T48, Lon, Creld, waw, subdued, CG2909, l(3)82Fd-RQ, dlp, CG17681-RA, Ing3,
imd, IleRS-m, CG43210, NaCP60E, hbs-RB, Cpr67Fb, CG12054, MCPH1, slv, Gpdh1, CG4459, Pfk, CG43089, Or92a, Scr, CG13585, Rox8, fog, CG10353, Nin, spz, Actn, N, Secp43, fus,
CG10260-RB, 14-3-3epsilon, Mvd, CG2159, CG31279-RB, mura, CG11906, Tsp96F, ATPsynC, Es2, CG8500, CG12014-RA, CG42663-RB, trbl, Hrs, Nf-YC, cnc, Cpr62Ba, e(y)3, CG18249-RA, spen, CG6094, dap, Rpn8, omd,
ewg, CG6933, AstC, sip2-RD, Jhe2, CG13192, dro6-RA, pre-mod(mdg4)-B, Nup54, Xpac, Sar1, CG10512-RA, fray, bib, BTBD9, Dr, Vha16-1, CCDC53, CG5823, DCTN2-p50, Sce, etaTry, Liprin-alpha, Bsg, robo2,
corto, opa, mtd, BEAF-32-RA, CG3534, gw, CG4291, DIP2, rdgA, klar, Alg2, egl, Vps35, Lpin, lin-52, nAChRalpha3, CG7692, Dhdds, wake, CG11426, pzg, PhKgamma, shg, mthl3, E23,
CG17834, Hmgs, CG7029, oaf, CG32573-RA, trc, IM18, RpL13, OXA1L, CG13085, CG43072-RA, lincRNA.331, Fancd2, CG5149, pes, mnd-RE, CG45218, oc, CG30122, CG30380, Scsalpha2, HDAC6, QIL1, CG17734, Ssadh,
Oat, alt, Trs31, CG33474-RA, melt, CG13762-RB, Eip75B, Tailor, Sec61gamma, trol, RasGAP1, Pex19, tou, CG6006, c12.2, pen-2, Sox15, CG11367, parvin, SP1173, CG2993, CG18659, CG31810, CG3386, jagn,
D2hgdh, Jasper, trbd, Rab23, CG1628, CG32377-RA, Kr-h1, mRpL34, boi, CG14275, CG17681, Gs1, Rrp4, Alh, Pldn, snRNP-U1-70K, CG11838-RB, CASK, Ubc6, Karl-RB, CG9469, CG14907, CG30065, CG7194, pnt,
Hsc70-5, CG13949, heph, Xrcc2, Nipsnap, Vha13, Sox102F, CG30377-RA, fra-RA, Naxe, Ugt303B2, CG42500, dbr, Top3beta, CG42663, aux, Tsp42Ef, CG3009, CG43083, CG13770, cn, CG3662, MtnB, kuk-RB, asun,
Tollo, Fkbp14, Fsn, path, CG16936-RA, MESR3, CG7120, CG8600, CG32626-RD, Sas10, CG44245, tinc, svr, if, bbg, Cyp6a9, CG12828, PheRS-m, CG31381-RA, Reg-2, 14-3-3zeta, CG2003, esn, CG13512, cher,
Exn, RpS14b, CG42238-RA, Scox, dib, raptor-RA, CG13326, Apl, CG11593, Lmpt, CG11030, RIOK2, wdb, f, eas, wech, Ank2, rost, fz4, PDZ-GEF, Sik3, luna, CtsL1, CG14795, dhd,
dbe, CG11537, Mctp, CG43348, sl, Naa15-16, beat-Ia, Gga, CG14401, ERp60, kra, Sec63, CG10232, Toll-7, CG13630, MED6, Fpps, CG43844, Hnf4, homer, bor, CheB42c-RA, Cdc14, CG16751, pdm3,
CG15629, gce, nkd, rgr-RA, Syt12, pre-mod(mdg4)-Z, RpL26, eIF2Bdelta, CG10513-RB, CG30091-RA, SmD3, Dis3, Xport-A, Osi8-RA, be, CG14810, Acbp3, grk, Shmt, CG43795, Fem-1, CG13810-RA, nwk, Nepl4, numb,
ko, mtSSB, CG14696-RA, CG43066, jdp, MtnA, norpA, vig, Rgk1, Oseg2, drongo, PP2A-B'-RC, Tehao, Trpm, Sarm, CG34001-RA, mnb, CG6271, CG42512, Eglp4, slo, bbx, Teh1, tau, Cad74A,
slp2, bol, CG17264, CG12617-RA, side-IV, Dronc, H15, mus302, Glycogenin-RB, Fancm, Anp32a, fz2, Itpr, CG12531, Edem1, CG42313-RA, CG8087, CG43078, Ttd14, Mrp4, CG30046-RB, puml, Mks1, CG7518, CG43064,
Apc, Mnt, Fas1, CG13775, sm, regucalcin, uzip, DPCoAC, Arf1, koi, betaTub56D, peb, Mfe2, CG31710, RhoGAP18B-RD, nonC, HDAC3, CG30076, CG16804, Fam92, Lcp3, Pvr-RA, chn, Synj, gro,
goe, HDAC4-RB, roh, Naa80, RpS15, boi-RD, CG10249-RJ, CG10747, Mgstl-RA, mri, Jon65Ai, CG5835, CG42516, CG7582, RhoGEF3, Tsr1, CG14693, Gnf1, bero, fiz, sra, CG32301-RC, ash1, Tsp42Ed, mRpL11,
Fcp3C, Gapdh2, Ntan1, Unc-115a, pkaap, Dlip3, ana3, Tlk, dnc, ec, ph-p, Art4, Cyp301a1, CG12713, Cul3, Tango14, CAHbeta, CG6761, CG15517, BHD, PIG-F, CtBP, CG11099, TfIIS, Coprox,
CG42458-RA, CCKLR-17D3, cdc2rk-RA, Rcd-1, Obp99b, CG33453, Men, heca, crb, PIP5K59B-RE, st, InR, CG13002, Kank, CG8547, CSN8, opa1-like-RA, CG31637, CG5913, MP1, CG33093, fz, CG13501, Ccdc114, CG14400,
Sgt1, kel, CG42388-RF, Vmat, tmod, Tret1-1, CG7227, sut1, Dg, nebu, LKRSDH, ctp, Gip, Chc, Ugt36F1, zpg, ebi, CG14545, Cda5, CG6726, Sep4-RG, CG4174, CG43954, CG5535, CG10738,
aPKC, htk, Chsy, CG32024, regucalcin-RD, comt, Rcd1-RC, CG7785, Brd8, Cam, CG7289, mIF2, Ppt1, CG42534, CG13692, upd3, hppy, en, Dyb-RC, CG32473-RB, CG14907-RB, ftz-f1, CG10600, RpL22, Syt1,
CG3808, rempA, Lapsyn, CG31075, Dscam1, CG12123, CG10344, okr, JhI-21, cindr, Cad96Ca, CG10184, ThrRS, Rack1, CG13248, Kr, IFT57, BcDNA.GH06032, eg, l(2)37Cb, CG3566, MYPT-75D, pst, MFS3, Drsl4,
fest, CG3163, side-II, emb, Pvr, RhoGAP18B, Snx3, Pc, Nep1, axo, CG17838-RF, CG10631, chico, Sc2, CG14135, CG42714, Socs16D-RA, Vti1b, CG30466, CG15711, Usp15-31, glec, Actbeta, CG11356, spidey,
Adf1, mEFTs, Prx2, CG8272, CG6126, polybromo, CG33290, Parg, mthl1, CG12605-RC, crp, CG7368, CG34005, g, inv, mdy, mew, Akt, CG12128, Mmp1-RC, HDAC1, Aps, CG32306-RD, stil, nAChRbeta3,
NAT1, grh, verm, Reck, CG9380, CG8613, glob1, Egfr, edl, CG10646, Wdr81, CG2246, Nepl16, Mgat4a, Bet1, lectin-22C, Coq2, Naa40, LanB1, Dp, CG6040, CG31735, disco-r, Serinc, alpha-Man-Ia,
loco, CG3842, CG11537-RA, ATPCL, nes, bcd, Glyp, mam, U4-U6-60K, Ect3, CG32547, Taf1, CG33635, cib, CG9986, CG44194, fs(1)M3, otk, Cftr, CG34015, CG31098, Bin1, CG13312, rho, CG18135-RC,
Sec61alpha, CG18428, CG15237, Rpn1, OtopLa, CG13216, CG32196, Pk34A-RA, CG18428-RA, Rexo5, inc, step, lola, Dif, by, CG42260-RA, asl, qm, CG32683, pll, Psa, foxo, CG15120-RA, GlcAT-S, CG15024,
tna, CG12920, lectin-28C, CG5068, CG9331, CG42389-RG, CG13284-RB, CG9485, CG15754, pre-mod(mdg4)-J, CG15211, Ero1L, CG4860, Mat1, CG33474, CG42321-RH, spd-2, Fancl, CG11854-RA, Girdin, CG6421, CG17375, Rh3, Leash, galectin-RA,
Nelf-A, CG14351-RA, CG15308-RB, CG13005, LysRS, sgll, AIMP1, sals, GstD9-RA, CG32813-RC, Mipp2, nop5, CG2225, msi, CG4678, CG7747, CG32473-RA, drongo-RE, Faa, CG31033-RB, CG9663, MsR1, sei, Hcs, PhKgamma-RA,
BcDNA.GH09358, Karl, CG3735, CG11674, Kul, U2af38, CG4496, CG32115, nopo, CG16971, Spase12, jing, CG3364, CG18065-RA, ATP8A, pira, CG33080, jvl, verm-RF, Ald1, GYC, Pex1, Pde11, Saysd1, Caf1-180,
dgt1, CG9626, nuf-RB, Su(var)2-HP2, fra, CG15894, rdgB, fu, crq, cv-2, CG15609-RE, PRAS40, Ppox, skd, CG18596, CG42260, beat-Ia-RA, CG13170-RA, Patsas, AnxB9, Den1, Prosap, narya, CG17145, CG33228-RA,
CG31688, capt, DptA, did, Obp56b, Tep3, BORCS5, Art7, Stip1, CG4927, sgl, Tango5, CG7564, RhoL, mbl, CG32982, CG15744-RA, Aatf, dmrt93B, CG33465-RB, Cnx99A, RnpS1, CG31041-RA, IntS11, lolal,
kst, Atg8a, CG31619-RB, Stat92E, CG31038-RC, Strip, e(r), CG13907, CG1663, ball, Calr, Aldh7A1, ZnT86D, Drat, glo, NK7.1, CG4022, CG33260-RC, tkv-RA, CG4714, Cyp6a16, btn, caup, CheB93a, Sbp2,
CG9902, fl(2)d, Gp150-RC, Cpes, lbm, Fer3, dan, Orc4, ph-d, arr, mei-9, sov, ScsbetaA, Jra, Msp300, Paics, alphaTub84B, CG33144, Lnk, strat, CG18418, CG33155, CG1468, wb, CG34371-RA,
eIF2Bepsilon, Cyp318a1, Pof, Sfp26Ad, CG4041, Baldspot, CG7025, CG17110, CG45086, gce-RA, lin, CG14995-RD, CG14355, sdt-RB, CG3698, Afg3l2, Myd88, hebe, CG4935, CG13631, Vha55, Pgant7, Crtc, fs(1)N, CG13937,
raw, GstD1, CG9921, CG8197, CG32767, mtm, CheB93b, Hsp70Ba, Trf2, CG31522-RD, Mef2, Dmtn, Syp, wrm2, PGRP-LA, CG12828-RA, Pcyt1, CG5953, CG42353, HDAC6-RB, CG3719, CG31626-RB, Trl, tzn, CG42238,
CG13982, CG13177, CoRest, Hr39, Prip, Keap1, bmm, Trf4-1, Psc, Bub1, CG11089, CG32812, spirit, Slu7, RpS9, vari, CG9514, CG9406, His4:CG31611, mbt, neur, CG8861, Wdr92, Vha100-2, Or59a,
Eh, itpl1, Tep1, Tim17b1, CG33256-RA, sbb, Fer1HCH, NaPi-III, Golgin97, jtb, zfh1, CG31886, sog, CG42495, Dic1, CRMP, CG7920, Frl, CG12237, red, gft-RB, Tak1, elav, CG2124, CG34280,
Mmp1, CG10186-RA, HUWE1, Cdk2, Bx, CG11935, mRpS14, Rcc1, Ice1, Syx17, Nsf2, RpL23A, RpS14a, CSN3, slgA, His3.3A, pnut, Syn2-RE, pk, His2Av, CG14438-RB, Psa-RC, E(var)3-9, CG4733, lqf,
BcDNA, fusl, Scgbeta, CG34005-RA, Mur11Da, CG30484-RA, CG12112, haf, CG30414-RA, Rtnl1-RD, CG3038, osp, kuz, Akr1B, Inx5, rho-6-RB, Snoo, CG32447, CG32369, CG10026, CG9449, Ripalpha, mts, Sap-r, cno,
CG32813-RD, Remo, CG3358, Eip78C, Mad1, SREBP, Gli, ItgaPS5, Hsdl2, Idgf3, Eglp1, CG5180, ex, CG18528, Glys, wkd, salr, Srp19, Itgbn, mthl14, bab2, gukh, bip1, HisT, CG7647,
CG2924, verm-RE, CG9216, beta4GalT7, CG46309, Oatp74D, vih, VhaPPA1-1, Best2, CG4822, Sfxn2, CG5388, tmod-RC, CG10898, CG31140-RC, Phae2, bun, fz3, CG32061, CG9643, fuz, unc-4, hth, Myo61F, tun,
Vps33B, CG32782-RC, Acsl, Cyp1, Esyt2, twit, CG14450-RA, c11.1, CG17855, E2f1, kuk, xmas, Argk2, pan, pcs, CG5770, SMSr, Drep2, CG11870-RC, Nrg, CG42514, osy, RpS13, CG34164, CG13654,
CG6878, dpr20, yuri, COX6B, CG42535-RA, eIF3b, CG30026, CG10338, RhoGAP19D, CG3847, Pyroxd1, Su(dx), eyg-RA, CG44837, ATPsynF, CG32264-RE, Nt5b, CG6106, modSP, RluA-1, Acsl-RA, CG13087-RA, stg, CG13575-RA, blot,
CG10344-RA, Hers, Tb, CG30484, wus, Dab, CG14829, LeuRS-m, Polr1B, CG1146, CG33770, dpr1, Pax, CG32473-RC, CG13284, CG6683, Charon, Slh, aqz, CG30271-RC, AnxB11, CG13185, COX5A, Syb, CG6983,
CG14762, CG5273, CG13970, pain, CG12065, Caf1-180-RB, CG14102-RA, CG6282, mub, CG32071, RpL9, shn, CG13775-RA, Tsp47F, Pdp1, CG30389, eIF3i, CG42354, CG3744, CG42536, Ugt302C1, beg, CG34353, Pka-C3, scrib,
Pms2, CG14645, Sc2-RA, CG14635-RA, shps, CG42750, CG6287, Dpm3, Cyfip, dpr18, CG3104, SecS, CG32107-RA, CG9114, tio, EcR, Tob, kek1-RA, Lac, CG4806, Nup205, CG9480, betaTub60D, Vm32E, jog-RB,
UbcE2H, CG42711, l(3)76BDm, Sec61beta, CG42680, pico, TER94, CG7492, CG30369, Rrp40, Tsp66E, Klp98A, Cyt-b5, p190, CG34345, Pde8, CG3603, CG13575, scf, CycT, Fib, velo, fry, jp, RpL7-like,
CG5359, orion, dro4-RA, CG3294, CG12531-RA, CG10348, mnd, qless, RpL3, rhea, AP-2alpha, dsx, IntS6, CG1888, CG10602, CG8036, Dis3-RA, CG10332, AdamTS-A, NetA, PGRP-LE, Dgat2, CG12768, slp1, CG6340,
Herp, CG42268, Alp12, LanB2, CG9467, Agpat2, wun2, Spindly, jumu, Lk6, kermit, pths, ATP8B, CG14480, SMC1, CG30099, Taf6, Elp6, tkv-RC, rib, CG10353-RD, CG15404, CG3777, CG9784, mRpS23,
REPTOR, nclb, lawc, shn-RC, Tehao-RA, CG31033-RE, Rcd1, CG7512, fzr, Rpt6, CG7156, mRpL38, Shc, Inos, CG1607, CG18656, Elys, tacc-RE, Rgl, pasi1, Gdap2, CG6707, Hsp22, mtsh, CG18659-RA,
Npc2c-RA, CG14102, dnr1, hbs, CG8031, Idh3a, CG9171, mei-P26, RpS10a, Best1, aop, stc, Dna2, Mpcp2, Alms1a, Rhau, CG10126, plx, Smyd4-3, CG8531, Trissin, Acsx2, Pgi, CG15308, Lsp1alpha,
CG6891, Alg1, CheB93b-RA, RFeSP, hwt, Tet, CG43089-RA, dod, Dgp-1, CG9920, Hasp, Drsl5, Osi8, l(3)82Fd-RB, inaF-C, Efa6, jar, Dhit, Axn, CG17343, GstD11, CG18011, Nf-YA, CG34265, Xport-B,
CG34002, Patronin, rgn, CG3277, nonA-l, Gtpx, feo, Spn88Eb, haf-RA, Gem3, aralar1, pAbp, bin3, CG17754-RA, CG7974, ps, RpL17, NLaz, Pi4KIIalpha, CG13996, CG14085, Ae2, egr, Su(z)2, CG7149,
CG18343, Paip2, salm, CG42658, drongo-RC, CG33346, CG14852, itpl2, Socs36E, csw, Trx2, Ppa, CG1360, TTLL4A, CG34210, Cyp311a1, CG18418-RA, l(3)mbn, trr, Fuca, Hecw, CG14995-RC, SoxN, pall, brk,
CG33960-RB, obe, DopEcR, CG13528, CycB3, CG11444, alpha-Est10, GEFmeso, CG7542, CG15445, Pi4KIIalpha-RB, raskol, mahj, DAAM, Npl4, dm1, CG8128, CHES-1-like-RA, Alhambra, Dlic, AMPdeam, CG31493, CG11352-RD, ND-75, ATPsyngamma,
CG5274, CG8870, CG14353-RA, verm-RC, Ziz, Pdcd4, Gp210, Srrm234, Spn77Bb, Sin3A, tx, CG12617, PIG-A, Rca1, ND-B8, CG12772-RA, xit, pea, Cip4, CG6885, Nost, Appl, CG3356, ps-RK, CG11975,
mask, Pop2, CG33775, RpS28a, pdgy, CG14414, Pbp49, Pvf2, Polr1C, Fatp3, Fili, BubR1, CG4293, nrv3, Sema5c, Pen, Wdr24, OdsH, Irk3, CCHa2, Adi1, CG15784, Ih, ZnT41F, larp,
kek1, CG16718-RB, mei-W68, CG11413, CG13086, CG33228, CG10171, alph-RE, ari-2, BORCS7, CG5214, Ir76a, GstD9, CG34133, scyl, CG12896, CHKov1, CG15414, SNF4Agamma, CG4887, Dhc64C, Ptth, dah
